Immunoglobulin A Deficiency
Homo sapiens, Enrichr library GeDiPNet 2023

Set type: genes associated with a disease
Resource: http://gedipnet.bicnirrh.res.in/

Genes (14):
PTEN, FCRL3, PVT1, AFG2A, AHI1, CD86, LINC01991, EGR2, PTPN2, HLA-DQA1, IFIH1, CLEC16A, IKZF3, GATA3
